Organism: Mus musculus
Source: miEAA, GO Annotations indirect mature

microRNAs (1):
mmu-miR-19b-3p

microRNA set: somatostatin receptor binding (GO:0031877)
